Bcl-2-related protein A1 (BCL2A1)
Therapeutic Target Database, patented-recorded target

Gene: BCL2A1
Synonyms: Protein GRS; Protein BFL-1; Hemopoietic-specific early response protein; HBPA1; GRS; Bcl2-L-5; Bcl-2-like protein 5; BFL1; BCL2L5
Function: Retards apoptosis induced by IL-3 deprivation. May function in the response of hemopoietic cells to external signals and in maintaining endothelial survival during infection (By similarity). Can inhibit apoptosis induced by serum starvation in the mammary epithelial cell line HC11 (By similarity).

Drugs by highest clinical status
Patented: Apogossypolone (inhibitor); US8937193-compound-7 (inhibitor); US8937193-compound-6b (inhibitor)
